Organism: Danio rerio
Source: Gene Ontology annotations
Aspect: biological process
Evidence codes: IBA biological aspect of ancestor; ISS sequence or structural similarity

Genes annotated directly (1):
- ninj1 (ninjurin 1): involved in, ISS; IBA

Further genes annotated to more specific terms (1):
- apnl (actinoporin-like protein)

GO term: cytolysis
The rupture of cell membranes and the loss of cytoplasm.
Identifier: GO:0019835
Parent terms: is a cellular process
Child terms with annotated genes: cytolysis in another organism (1)
